Organism: Gallus gallus
Source: Gene Ontology annotations
Aspect: cellular component
Evidence codes: IBA biological aspect of ancestor; IEA electronic annotation

Genes annotated directly (4):
- AHCTF1 (AT-hook containing transcription factor 1): colocalizes with, IEA
- NUP50 (nucleoporin 50): part of, IEA; IBA
- NUP93 (nucleoporin 93): part of, IEA; IBA
- XPOT (exportin for tRNA): colocalizes with, IEA | part of, IBA

Genes annotated directly: part of, IEA (29):
A0A8V0ZNS2 BICD2 CHMP1B CHMP2A CHMP2B CHMP3 CHMP4C CHMP5 CHMP7 ENY2 GLE1 MCM3AP NDC1 NUP107 NUP133 NUP155 NUP188 NUP205 NUP35 NUP37 NUP42 NUP54 NUP58 NUP62CL NUP85
NUP98 SEC13 SEH1L SENP2

Genes annotated directly: part of, IBA (9):
- NUP210L (nucleoporin 210 like)
- XPO7 (exportin 7)
- NUP210 (nucleoporin 210)
- RANBP1 (RAN binding protein 1)
- RANBP3 (RAN binding protein 3)
- XPO4 (exportin 4)
- POM121C (POM121 transmembrane nucleoporin C)
- RAN (RAN, member RAS oncogene family)
- RANBP3L (RAN binding protein 3 like)

Genes annotated directly: part of, IBA; IEA (8):
- AAAS (aladin WD repeat nucleoporin)
- LOC776067 (E3 SUMO-protein ligase RanBP2-like)
- NUP153 (nucleoporin 153)
- NUP160 (nucleoporin 160)
- NUP214 (nucleoporin 214)
- NUP88 (nucleoporin 88)
- RAE1 (ribonucleic acid export 1)
- TPR

Further genes annotated to more specific terms (6):
MAD2L1, NUP43, NUTF2, NXT2, PCID2, ZC3HC1

GO term: nuclear pore
A protein complex providing a discrete opening in the nuclear envelope of a eukaryotic cell, where the inner and outer nuclear membranes are joined.
Identifier: GO:0005643
Synonyms: NPC; nuclear pore complex; nucleopore
Parent terms: is a nuclear protein-containing complex; part of nuclear envelope
Child terms with annotated genes: nuclear pore outer ring (8); nuclear pore inner ring (3); nuclear pore central transport channel (4); nuclear pore cytoplasmic filaments (2); nuclear pore nuclear basket (8); nuclear pore transmembrane ring (1); cytoplasmic side of nuclear pore (1)
